Organism: Homo sapiens
Source: Enrichr library Tissue Protein Expression from ProteomicsDB
Set type: proteins with high abundance in a cell line or tissue by mass spectrometry
Resource: https://www.proteomicsdb.org/

Genes (301):
ABCB4 ABCC8 ABTB2 ABTB3 ADAM19 AKAP19 AKTIP ANAPC2 ANKRD65 ANKS1A AP5B1 APEX2 AQP3 AQP5 ARAF ARHGAP11A ARHGAP8 ASB6 ASH1L ATF7IP ATP1A4 ATP2B2 ATP7A AVEN BCL2L10
BLOC1S1 BUB1 C2CD3 C4orf50 C6orf62 C8orf33 C8orf34 C9orf152 CABIN1 CCDC170 CCL28 CCNB3 CCNC CD164L2 CDK10 CDK18 CEP104 CEP120 CHCHD6 CHD8 CLDN10 CLOCK CLRN2 CMYA5 CNOT6L
COBL COL6A6 CPXM1 CRYBG3 CSAD DAAM1 DAXX DDN DECR2 DET1 DMTF1 DNAAF4 DOLPP1 DPYSL4 DUSP19 DYNLT3 EDRF1 EML5 ENAM EPHA6 ERBB2 ERCC4 ESRRA ETV6 EXD2
FAIM FAM185A FAM20C FAM47E FANCE FASTKD1 FASTKD5 FAT2 FBN3 FBRSL1 FBXL15 FBXL21P FBXO44 FMR1 FOXP1 FXR2 G6PC3 GGTA1P GPN3 GPR107 GRHL1 HAUS7 HBZ HEATR6 HERC1
HIPK4 HMGXB3 HOGA1 HPSE2 HSBP1 HTN1 HTN3 HUS1 IGFBP1 INA INPP5J INTS8 IQSEC2 KAT6A KCMF1 KDM5C KICS2 KLC3 KLHL1 KLK12 KRT15 KRT28 KRT82 LGALS13 LINC00324
LPIN1 LRRC41 LRRC8A LRRIQ1 MAF1 MCF2L MDP1 MED11 MED12 MED27 MLF2 MMGT1 MNAT1 MOB3C MPG MRGBP MRM3 MRPL24 MRPL33 MRPL37 MRPL45 MRPL55 MRPL9 MRPS11 MSL1
MTMR10 MTMR2 MYL10 MYO19 N4BP2 NALCN NCKAP5 NDUFA1 NDUFAF1 NDUFAF6 NEIL2 NEXMIF NFIB NFYB NLRP10 NMNAT3 NOS1 NOS1AP NPAS2 NR2C1 NR3C2 NXT2 OLAH OR12D3 OR1L8
OR51E2 P3H4 PARP8 PBX4 PCDHGB5 PCSK6 PHLPP1 PI4K2B PIGX PIP4P1 PLEKHA7 POLR3GL POP7 PPTC7 PRAMEF12 PRDM1 PRKAA2 PRORP PRPH PSMG4 PTRH1 PUSL1 RAB34 RALGAPA2 RCHY1
RFX1 RILPL2 RNF11 RNF185 ROGDI RPRD2 RPS6KA2 RTKN SACK1H SAP130 SAP30 SASS6 SBF2 SBNO1 SCAI SCN9A SCNN1B SCOC SDHAF1 SENP6 SH3YL1 SIRAL2 SLC18A2 SLC19A1 SLC25A35
SLC25A42 SLC37A2 SLC4A3 SLC67A1-AS SLC7A2 SLITRK4 SMG9 SMR3B SNAPC4 SOAT1 SPATS2 SSBP2 ST3GAL1 STK16 SUFU SYVN1 TAF10 TAF1A TAF5 TCEAL8 TCHP TCIM TDRD9 TECPR2 TEP1
TFIP11 TGS1 THG1L THSD7B TIE1 TIMM21 TLK1 TMEM140 TMEM167B TMEM236 TMEM68 TMTC2 TNK1 TOGARAM2 TOR3A TRIM9 TSNAXIP1 TTC21B TTC28 TUBAL3 TUT4 UBXN2A UCKL1 UFSP1 UHRF2
ULK1 UNC5B UNC5CL URB2 UROC1 USP38 UTP20 VPS33A VPS54 WDHD1 WDR59 WDR86 WIPF2 XIAP XIRP2 ZBTB12 ZC3H7A ZDHHC9 ZFYVE27 ZKSCAN5 ZNF276 ZNF432 ZNF486 ZNF786 ZNF837
ZWILCH

Set: salivary gland
